AKAP9 (Homo sapiens): relations recorded in curated interaction databases

AKAP9 interacts with ABCF3 (BioGRID) [PMID 33961781]; ABI2 (IntAct/BioGRID) [PMID 32296183]; ACBD5 (BioGRID) [PMID 34079125]; ACTR1B (BioGRID) [PMID 17332742]; ACTR3B (IntAct) [PMID 17353931]; AGR2 (BioGRID) [PMID 30575818]; AP2B1 (BioGRID) [PMID 34079125]; ATOH1 (BioGRID) [PMID 27542412]; BAG6 (IntAct) [PMID 32814053]; BEX2 (IntAct/BioGRID) [PMID 32296183]; BIRC6 (IntAct/BioGRID) [PMID 28514442, 33961781]; BLZF1 (IntAct/BioGRID) [PMID 25416956, 31515488]; BMI1 (IntAct/BioGRID) [PMID 24457600, 34316702]; BNIP1 (BioGRID) [PMID 33961781]; BRK1 (IntAct/BioGRID) [PMID 32814053, 33961781]; C1orf87 (IntAct/BioGRID) [PMID 28514442, 33961781]; C1orf94 (IntAct/BioGRID) [PMID 21516116, 25416956, 31515488]; CALM1 (BioGRID/HPRD) [PMID 12221128, 33961781]; CALM2 (BioGRID/HPRD) [PMID 12221128, 33961781]; CALM3 (BioGRID/HPRD) [PMID 12221128, 33961781]; CAMSAP2 (BioGRID) [PMID 34079125]; CARD9 (BioGRID) [PMID 33961781]; CASK (BioGRID) [PMID 30217970]; CCDC116 (IntAct/BioGRID) [PMID 32296183]; CCDC146 (IntAct/BioGRID) [PMID 32296183].
AKAP9 interacts with CCDC68 (BioGRID) [PMID 26186194]; CCDC71 (BioGRID) [PMID 33961781]; CCHCR1 (DIP) [PMID 26297806]; CCNE1 (BioGRID) [PMID 15670215]; CDC5L (IntAct/BioGRID) [PMID 17043677, 17332742, 31413325]; CDK5RAP2 (IntAct/DIP/BioGRID) [PMID 20466722, 26297806, 29162697, 34079125, 35709258]; CEBPA (BioGRID) [PMID 18239623]; CEP135 (BioGRID) [PMID 34079125]; CEP152 (DIP) [PMID 26297806]; CEP170 (IntAct/DIP/BioGRID) [PMID 26186194, 26297806, 28514442, 35709258]; CEP170P1 (IntAct/BioGRID) [PMID 26496610, 33961781]; CEP43 (IntAct/BioGRID) [PMID 26496610]; CEP55 (BioGRID/HPRD) [PMID 16198290]; CEP57 (BioGRID) [PMID 33961781]; CEP63 (IntAct) [PMID 35709258]; CEP72 (DIP) [PMID 26297806]; CFTR (IntAct) [PMID 36012204]; CIT (BioGRID) [PMID 31586073]; CLASP2 (IntAct) [PMID 19242490]; CLIC1 (BioGRID/HPRD) [PMID 12163479]; CLIP1 (BioGRID) [PMID 35271311]; CLXN (BioGRID) [PMID 33961781]; COQ3 (BioGRID) [PMID 33961781]; CSNK1D (IntAct/BioGRID/HPRD) [PMID 12270714, 28514442, 32707033, 33961781]; CSNK1E (HPRD) [PMID 12270714].
AKAP9 interacts with CST3 (HPRD) [PMID 1731767]; CTBP1 (BioGRID) [PMID 30217970]; CTCFL (BioGRID) [PMID 33961781]; CTNNA3 (IntAct/BioGRID) [PMID 32296183]; CTNND2 (HPRD) [PMID 10896674]; CTTN (BioGRID) [PMID 35831314]; CUL3 (BioGRID) [PMID 35563538]; DCTN2 (BioGRID) [PMID 34079125]; DDX20 (BioGRID) [PMID 23221635]; DDX55 (BioGRID) [PMID 33961781]; DHX9 (IntAct/BioGRID) [PMID 30021884]; DISC1 (BIND/IntAct/BioGRID) [PMID 14623284, 17043677, 29961565, 31413325]; DNAJC10 (IntAct/BioGRID) [PMID 28514442, 33961781]; DNALI1 (IntAct) [PMID 32814053]; DST (IntAct) [PMID 26496610]; DVL2 (IntAct/BioGRID) [PMID 27107012, 34299191]; DYNLL1 (IntAct/BioGRID) [PMID 26496610, 33961781, 35271311]; DYNLL2 (BioGRID) [PMID 33961781, 35271311]; EEF1D (IntAct) [PMID 32814053]; EIF1B (HPRD) [PMID 12221128]; ELF3 (IntAct) [PMID 17353931]; ESR2 (IntAct) [PMID 21182203]; FAM90A1 (IntAct/BioGRID) [PMID 32296183]; FGFR3 (IntAct) [PMID 32814053]; FMR1 (BioGRID) [PMID 30217970].
AKAP9 interacts with FNBP1 (BioGRID) [PMID 15047863]; FTSJ3 (BioGRID) [PMID 33961781]; FXR1 (BioGRID) [PMID 35271311]; FXR2 (BioGRID) [PMID 30217970]; GEMIN2 (BioGRID) [PMID 23221635]; GEMIN4 (BioGRID) [PMID 23221635]; GEMIN5 (BioGRID) [PMID 23221635]; GEMIN6 (BioGRID) [PMID 23221635]; GEMIN7 (BioGRID) [PMID 23221635]; GEMIN8 (BioGRID) [PMID 23221635]; GLIS2 (IntAct/BioGRID) [PMID 32296183]; GOLGA2 (IntAct/BioGRID) [PMID 19242490, 34079125]; GPC4 (BioGRID) [PMID 21516116]; GRB14 (BIND) [PMID 14623284]; GRIN1 (HPRD) [PMID 9482789]; GSK3A (IntAct/BioGRID) [PMID 23602568]; GSN (IntAct) [PMID 32814053]; GTSE1 (BioGRID) [PMID 30217970]; HDAC1 (IntAct/BioGRID) [PMID 26949739]; HDDC3 (IntAct/BioGRID) [PMID 32296183]; HERC2 (BioGRID) [PMID 25476789]; HEY1 (BioGRID) [PMID 27129302]; HMGA1 (IntAct/BioGRID) [PMID 30021884]; HNRNPC (IntAct/BioGRID) [PMID 30021884]; HNRNPCL2 (IntAct/BioGRID) [PMID 30021884].
AKAP9 interacts with HNRNPM (IntAct/BioGRID) [PMID 25416956, 31515488]; HRAS (IntAct) [PMID 32814053]; HSPD1 (IntAct/BioGRID) [PMID 30021884]; HUWE1 (IntAct/BioGRID) [PMID 26496610]; ICAM5 (IntAct) [PMID 32814053]; IKZF3 (IntAct/BioGRID) [PMID 25416956, 31515488]; IMPDH2 (BioGRID) [PMID 34079125]; IPO5 (BioGRID) [PMID 35271311]; KCNQ1 (IntAct/DIP/BioGRID/HPRD) [PMID 11799244, 18093912, 24713462]; KDM1A (IntAct/BioGRID) [PMID 23455924]; KIF14 (BioGRID) [PMID 31586073]; KIF19 (BioGRID) [PMID 30217970]; KLC4 (BioGRID) [PMID 30217970]; KLF11 (IntAct) [PMID 32814053]; KRT19 (BioGRID) [PMID 34079125]; KRT8 (BioGRID) [PMID 34079125]; LATS1 (BioGRID) [PMID 34079125]; LMO1 (IntAct/BioGRID) [PMID 32296183]; LRRN2 (HPRD) [PMID 15047863]; MAGEA6 (IntAct/BioGRID) [PMID 25416956, 31515488]; MAGED1 (IntAct/BioGRID) [PMID 25416956, 31515488]; MAPRE1 (IntAct/BioGRID) [PMID 26186194, 26496610, 28514442, 29162697, 33961781, 35271311]; MAPRE3 (BioGRID) [PMID 34079125]; MAX (BIND) [PMID 12808131]; MED1 (BioGRID) [PMID 30217970].
AKAP9 interacts with MTCL2 (BioGRID) [PMID 33961781]; MTX2 (BioGRID) [PMID 32877691]; MYC (BIND) [PMID 12808131]; MYO5A (BioGRID) [PMID 30217970]; NANOG (BioGRID) [PMID 26687479]; NDC80 (BioGRID) [PMID 34079125]; NDEL1 (BioGRID) [PMID 30217970]; NDUFAF1 (BioGRID) [PMID 33961781]; NOLC1 (BioGRID) [PMID 33961781]; NONO (IntAct/BioGRID) [PMID 30021884]; NRXN1 (HPRD) [PMID 12421765]; NUP58 (IntAct) [PMID 32814053]; OR10H1 (BioGRID) [PMID 33961781]; PARD6G (BioGRID) [PMID 30217970]; PCGF1 (BioGRID) [PMID 26687479]; PCM1 (DIP/BioGRID) [PMID 26297806, 30217970]; PCNT (DIP/BioGRID/HPRD) [PMID 12221128, 16760425, 26297806, 34079125]; PDE4DIP (IntAct/BioGRID) [PMID 28514442, 29162697, 33961781]; PFN1 (BioGRID) [PMID 34079125]; PICK1 (IntAct) [PMID 31413325]; PIGF (BioGRID) [PMID 33961781]; PKN1 (IntAct/BioGRID/HPRD) [PMID 10358086, 32296183]; PKP2 (BioGRID) [PMID 30217970]; PKP4 (HPRD) [PMID 10896674]; PMS1 (BioGRID) [PMID 17148452].
AKAP9 interacts with POC5 (IntAct) [PMID 35709258]; POLR1D (BioGRID) [PMID 35271311]; PPIE (BioGRID) [PMID 27684187]; PPP1CA (BioGRID/HPRD) [PMID 10358086, 35831314]; PPP1R13L (HPRD) [PMID 16760425]; PPP2R1B (HPRD) [PMID 10358086]; PPP2R3A (HPRD) [PMID 10358086]; PRC1 (BioGRID) [PMID 30217970]; PRDM14 (IntAct/BioGRID) [PMID 25416956]; PRECSIT (BioGRID) [PMID 33961781]; PRKACA (IntAct/BioGRID) [PMID 23455922, 29162697, 32707033, 33957083, 35271311, 35831314]; PRKACB (IntAct/BioGRID) [PMID 23455922, 28514442, 32707033, 33961781, 36736316]; PRKACG (IntAct/BioGRID) [PMID 28514442, 33961781]; PRKAR2A (BioGRID/HPRD) [PMID 10358086, 12672969, 29162697, 35831314]; PRKAR2B (IntAct/BioGRID/HPRD) [PMID 11799244, 26186194, 26496610, 28514442, 33961781]; PRKCA (BioGRID) [PMID 36736316]; PRKCE (HPRD) [PMID 10945988]; PRKN (BioGRID) [PMID 35256949]; PRNP (BioGRID) [PMID 36543142]; PRPF40A (BioGRID) [PMID 15456888]; PSTPIP1 (IntAct) [PMID 17353931]; PTPN6 (IntAct/BioGRID) [PMID 31980649]; PUF60 (IntAct) [PMID 17353931]; PXN (BioGRID) [PMID 34079125]; RAF1 (BioGRID) [PMID 36244648].
AKAP9 interacts with RAMP1 (BioGRID) [PMID 33961781]; RASSF2 (IntAct/BioGRID) [PMID 24255178]; RBM10 (BioGRID) [PMID 30217970]; RBM14 (BioGRID) [PMID 30217970]; RET (BioGRID) [PMID 30217970]; RFC5 (IntAct/BioGRID) [PMID 30021884]; RNF145 (BioGRID) [PMID 33961781]; RNF2 (BioGRID) [PMID 24457600]; ROPN1 (BioGRID) [PMID 33961781]; ROPN1L (IntAct/BioGRID) [PMID 26186194, 28514442]; RPA2 (BioGRID) [PMID 30217970]; RSRC2 (IntAct/BioGRID) [PMID 32296183]; RYBP (IntAct/BioGRID) [PMID 34316702]; SAMD3 (IntAct/BioGRID) [PMID 25416956]; SCNM1 (IntAct/BioGRID) [PMID 32296183]; SCYL2 (BioGRID) [PMID 35271311]; SEPTIN10 (BioGRID) [PMID 34079125]; SF3B2 (BioGRID) [PMID 30217970]; SFN (IntAct/BioGRID) [PMID 36931259]; SLAIN1 (BioGRID) [PMID 30217970]; SLU7 (BioGRID) [PMID 33961781]; SMC3 (IntAct/BioGRID) [PMID 30021884]; SMN1 (BioGRID) [PMID 23221635]; SMN2 (BioGRID) [PMID 23221635]; SMYD2 (IntAct) [PMID 17353931].
AKAP9 interacts with SND1 (BioGRID) [PMID 17632523]; SNF8 (IntAct/BioGRID) [PMID 32296183]; SNRPB (IntAct/BioGRID) [PMID 32296183]; SPAG5 (DIP) [PMID 26297806]; SSX2 (IntAct/BioGRID) [PMID 25416956, 28514442, 31515488]; SSX2B (IntAct/BioGRID) [PMID 25416956, 28514442, 31515488]; SSX3 (IntAct/BioGRID) [PMID 32296183]; SSX5 (IntAct/BioGRID) [PMID 32296183]; STIL (BioGRID) [PMID 34079125]; STK11 (BioGRID) [PMID 33961781]; STK25 (BioGRID) [PMID 35271311]; STK4 (BioGRID) [PMID 35271311]; STRAP (BioGRID) [PMID 23221635]; SUMO1 (BioGRID) [PMID 35831314]; SUV39H2 (IntAct/BioGRID) [PMID 23455924]; SUZ12 (BioGRID) [PMID 24457600]; SYCE1 (BioGRID) [PMID 33961781]; TACC3 (BioGRID/HPRD) [PMID 12015314]; TAF1 (BIND) [PMID 12808131]; TCEANC (IntAct/BioGRID) [PMID 32296183]; TCERG1 (BioGRID) [PMID 15456888]; TDP2 (BioGRID) [PMID 21988832]; TENT5B (IntAct/BioGRID) [PMID 32296183]; THAP1 (IntAct/BioGRID) [PMID 25416956]; THOC1 (IntAct/BioGRID) [PMID 32296183].
AKAP9 interacts with THOC2 (IntAct/BioGRID) [PMID 26496610]; TIPARP (BioGRID) [PMID 35439318]; TLX3 (IntAct/BioGRID) [PMID 32296183]; TNIK (IntAct/BioGRID) [PMID 17043677, 31413325]; TPM2 (IntAct/BioGRID) [PMID 28514442]; TPTE2 (IntAct/BioGRID) [PMID 27880917]; TRIM67 (BioGRID) [PMID 36215168]; TRIP10 (BioGRID/HPRD) [PMID 15047863]; TSG101 (BioGRID) [PMID 18643869]; TSNAX (HPRD) [PMID 12036294]; TUBG1 (IntAct) [PMID 19242490]; TUBGCP2 (IntAct) [PMID 19242490]; TUBGCP3 (BioGRID) [PMID 12221128]; TULP3 (IntAct/BioGRID) [PMID 23414517]; USHBP1 (IntAct/BioGRID) [PMID 25416956]; USO1 (IntAct/BioGRID) [PMID 25416956]; VDAC2 (IntAct/BioGRID) [PMID 30021884]; VDR (BioGRID) [PMID 33961781]; VIRMA (BioGRID) [PMID 29507755]; VPS9D1 (IntAct/BioGRID) [PMID 32296183]; WAC (IntAct/BioGRID) [PMID 25416956]; WHAMMP3 (BioGRID) [PMID 33961781]; YWHAB (IntAct/BioGRID) [PMID 36931259]; YWHAE (BioGRID) [PMID 30217970]; YWHAG (IntAct/BioGRID) [PMID 36931259].
AKAP9 interacts with YWHAH (IntAct/BioGRID) [PMID 36931259]; ZBTB44 (BioGRID) [PMID 33961781]; ZNF252P-AS1 (BioGRID) [PMID 33961781]; ZRANB1 (BioGRID) [PMID 35944360].
AKAP9 is in a complex with KCNQ1 (CORUM) [PMID 11799244]; PPP1CA (CORUM) [PMID 11799244]; PRKACA (CORUM) [PMID 11799244]; PRKAR2A (CORUM) [PMID 11799244].